# acanthosis nigricans

Organism: Homo sapiens
Source: Harmonizome dataset HPO Gene-Disease Associations
Set type: phenotype
Association: gene-phenotype associations by mapping disease genes to disease phenotypes
Measurement: association by data aggregation

OMIM mapping confirmed by DO. [SN]. (Human Disease Ontology, DOID_3138)

Genes (25):
- INSR (insulin receptor)
- LMNA (lamin A/C)
- AKT2 (AKT serine/threonine kinase 2)
- CAV1 (caveolin 1)
- HSD11B1 (hydroxysteroid 11-beta dehydrogenase 1)
- FGFR3 (fibroblast growth factor receptor 3)
- CLDN1 (claudin 1)
- JUP (junction plakoglobin)
- PPP1R3A (protein phosphatase 1 regulatory subunit 3A)
- FGFR2 (fibroblast growth factor receptor 2)
- CAVIN1 (caveolae associated protein 1)
- HRAS (HRas proto-oncogene, GTPase)
- WNT10A (Wnt family member 10A)
- ERF (ETS2 repressor factor)
- BSCL2 (BSCL2 lipid droplet biogenesis associated, seipin)
- CUL4B (cullin 4B)
- ALMS1 (ALMS1 centrosome and basal body associated protein)
- PTEN (phosphatase and tensin homolog)
- PPARG (peroxisome proliferator activated receptor gamma)
- SPINK5 (serine peptidase inhibitor Kazal type 5)
- CIDEC (cell death inducing DFFA like effector c)
- PLIN1 (perilipin 1)
- AGPAT2 (1-acylglycerol-3-phosphate O-acyltransferase 2)
- AIP (AHR interacting HSP90 co-chaperone)
- FOS (Fos proto-oncogene, AP-1 transcription factor subunit)

Link: http://compbio.charite.de/hpoweb/showterm?id=HP:0000956
